# mmu-miR-216c-5p

Organism: Mus musculus
Source: DIANA-TarBase v9

Targets supported by HITS-CLIP (3):
- Itgav (integrin alpha V)
- Srsf1 (serine and arginine-rich splicing factor 1)
- Trp53inp1 (transformation related protein 53 inducible nuclear protein 1)
